Gene list: Toxocariasis
Species: Homo sapiens
Database: Enrichr library Rare Diseases AutoRIF ARCHS4 Predictions
Set type: genes associated with a disease
Resource: https://amp.pharm.mssm.edu/geneshot/

Genes (200):
ITIH4, TF, BCL3, VTN, HPN, CFHR3, CYP4F3, SERPINF2, PRODH2, FMO5, ANG, HRG, AGXT, ITIH1, MGAT1, APOF, CFHR1, SELENOP, C4A, SLC38A3, PC, LPA, ITIH3, APCS, NDRG2,
SUN2, AMDHD1, CYP2C8, ACOX2, PROC, ADH6, PPP6R2, ANGPTL3, UGT2B7, EPHX1, ACAA1, CFH, AGT, INHBC, GBP7, HAO2, OTC, C6, H6PD, C8B, C4B, ASGR1, APOC3, APOC1, MAOB,
ADH1A, ACSM5, ALB, ADH1B, C1S, GYS2, C4BPA, HAO1, TDO2, APOH, HPR, ITIH2, FMO3, SLC22A7, MASP2, SERPINA1, AKR1C4, ABCG8, CFB, C8A, PLEKHB1, CFHR4, LRG1, SAA4, HSD17B6,
AFM, GLYAT, ARG1, SLC66A2, SLCO1B1, CPB2, ACOT12, UGT2B4, SERPING1, HAPLN2, ABCB4, RP5-966M1.6, MTND4P20, FCN2, GJB1, PLGLB2, NR1H4, FTCD, APOC2, RALGDS, FGG, CFHR5, UROC1, PLEKHM2, MAT1A,
GNMT, SLC25A47, AMBP, CDK18, TMT1A, SDS, SIRPA, C2orf72, ABCA2, CYP27A1, C3P1, PON1, PGLYRP2, F7, C1R, F2, ACSM2A, OGFR, NUCB1, C5, C2, HP, FGA, ARHGEF10L, SERPIND1,
UGT2B10, FGL1, MST1P2, SLC10A1, TAT, CYP4A22, SEPTIN4, C1RL, GLUD1, MINK1, GLYCTK, ADH4, F12, HGD, NR1I2, TP53INP2, ABCG5, CYP4A11, AGXT2, DPYS, CYP8B1, ACSM2B, HPD, CFHR2, MST1,
F9, PCSK6, C9, SERPINA11, ALDH2, CFI, ADH1C, C3, SERPINA4, G6PC1, MLXIPL, APOA5, ASGR2, HGFAC, AOX1, WBP2, SERPINA7, TSC22D4, CYP2E1, FGB, BAAT, SLC22A1, ORM1, HPX, SEC16B,
TOM1, RGN, RP4-608O15.3, CYP2D6, TMPRSS6, ALDH4A1, MBL2, UGT1A4, GRINA, ORM2, F13B, PLG, F11, CYP2C9, KNG1, GCKR, CARNS1, SLC2A2, BHMT2, PAH, APOC4-APOC2, CAMTA2, SERPINC1, SLC25A18, ABCB11
